# PRKD1

Organism: Homo sapiens
Source: Harmonizome dataset PhosphoSitePlus Substrates of Kinases
Set type: kinase
Association: substrate-kinase associations from low-throughput or high-throughput phosphoproteomics data
Measurement: association by data aggregation

protein kinase D1. PRKD1 is a serine/threonine kinase that regulates a variety of cellular functions, including membrane receptor signaling, transport at the Golgi, protection from oxidative stress at the mitochondria, gene transcription, and regulation of cell shape, motility, and adhesion (summary by Eiseler et al., 2009 [PubMed 19329994]).[supplied by OMIM, Nov 2010] (NCBI Entrez Gene Database, 5587)

Genes (44):
PPP1R14A, AHCYL1, HSPB1, TCAP, PIP4K2A, RABEP1, OSBP, CTTN, PI4KB, MAP4K1, CTNNB1, CERT1, PTRH2, PRKD1, VASP, PAK4, PIK3R1, SPHK2, RIN1, TLR4, SYK, MARK2, TNNI3, CFL1, CACNA1C,
PRKD2, BAD, ARFIP1, REM1, ITGB4, PLEKHG5, TFAP2A, RTKN, HDAC5, CREB1, MYBPC3, AKT1, DLC1, SSH1, SNAI1, JUN, TLR5, MBP, HDAC7

Link: http://www.ncbi.nlm.nih.gov/gene/5587
